MYSM1 (Myb like, SWIRM and MPN domains 1)
Homo sapiens, ChEA3 tissue library, urinary

Content: genes co-expressed with the factor in samples of this tissue

Co-expressed genes (300):
NKTR, ZNF621, ZMYM6, CENPC, CCDC66, ZNF207, PTBP2, KHDC4, ZNF619, CEP97, ARMC8, AFG2A, TAS2R30, GEN1, SPICE1, NGLY1, CD160, MMS22L, ZRANB3, HAUS3, THADA, NAA25, NAPB, ZNF514, EXOG,
CEP135, TAS2R43, ANGEL2, DDX50P1, MASP2, HACE1, SHPRH, TAS2R31, GUF1, PAPOLG, NEK4, GK5, RP11-578F21.1, TMEM161B, RP11-288K12.1, PROX2, ST7L, S100PBP, LHX4, TAS2R13, ADAT2, RP4-814D15.1, PUS10, NSUN4, CLDN20,
TAS2R19, XRN1, TUT4, TAS2R46, RP11-673D15.8, FBXO22, UBE2FP3, PTCD3, MTX3, ARGFXP2, AC124914.3, CCNT2, SRSF10, ORC2, THAP6, ATR, RP11-210N13.1, TASOR, CLHC1, MTBP, TAS2R63P, RP11-226E21.4, MPHOSPH9, SLFNL1, UBE3D,
UBN2, LRIG2, U2SURP, SMG1, MAP3K2, ZNF721, TAS2R50, ZNF678, MARK2P8, FAM151B, TAS2R20, GDAP2, DCAF16, PTCD2, MCM9, N4BP2L2, ZNF852, CENATAC, ZNF234, DUTP7, ASB14, NEU3, FNBP1P1, RBM41, ZNF714,
DNAJB7, SRP72P2, ANAPC4, CCDC150, DMTF1, RIF1, ZNF587, RP11-451F14.1, RP11-474L11.5, TMEM33, RP11-386I23.1, HELLS, ZNG1F, TRMT13, WDR5B, CEP295, ZNG1A, XPO1, OTUD3, AGO3, AL590235.1, SLC35A3, ZNF546, ZNF451, TAS2R15P,
NHLRC2, ARL17A, RBM28, WDR17, RP11-101O6.2, TOR1AIP2, GIGYF2, TYW5, RP11-536L3.4, RP11-1174L13.2, LINC02210, C6orf163, WDR26, GTF2H2, ZGRF1, CEP83, TPR, RP11-687F6.4, AC109486.1, RPL32P3, EMC3-AS1, SREK1, CLASP2, NUP210L, THUMPD2,
MGA, NPAT, SPMIP3, ZYG11A, ICE2, MCM8, RP11-723O4.6, CEPT1, QTRT2, SMYD4, PIKFYVE, ZNF283, LRRC34, ZBTB40, CEP44, ARL17B, HSPA8P3, DDX55, ZC3H14, RGPD8, RP11-597D13.7, SRMP2, HSPE1P27, MAPKAPK5, SLC30A6,
ZSCAN23, CCDC14, EGFEM1P, DCDC2B, SCAI, HNRNPU, CEP57L1, MTRF1, ZNF431, ZNF620, RPL7P49, KANSL1, RC3H1, DGKE, POLG2, RP11-75A9.3, XRCC2, CRIPTOP6, POLQ, RANBP2, RP3-408N23.4, PDHA1P1, TUBE1, SCRN3, SRSF4,
ANAPC1P1, OCLM, DCUN1D4, ALG13, VDAC1P13, ZNF100, ECT2L, MIGA1, RP11-30L15.4, TSSK4, PFN1P2, FANCD2, ODR4, ZCCHC4, RP4-714D9.4, HYCC2, ABI2, AL365181.1, ZNF708, ZNF8, VHL, TCEANC2, BMS1P1, ATP8A2P2, RP11-63K6.1,
BTBD18, RP3-468K18.6, DRC9, RAPGEF6, ZBTB37, RP11-10L12.2, RP11-477E3.2, MTND1P32, TM4SF20, DNAJC24, NSUN3, CCDC39, METTL14, LCORL, GTF3C3, ABHD18, SYDE2, ZNF90P1, NR2C1, ATL2, ZNF587B, PBRM1, RGPD6, DNAH14, TSPAN19,
ALMS1, SLC33A1, ATAD2B, ZSCAN12, SEC13P1, EP400P1, ZNF37BP, HNRNPH1, TM2D1, RBM26, TTF2, MON2, RP11-113A11.1, FASTKD1, UTP25, NPHP3, AF111168.1, ETF1P2, RP11-503N18.5, RP11-490K7.4, RUFY2, RP11-95I19.1, GCFC2, NCBP3, AL365202.1,
RP11-486G15.1, MDM4, MBD5, ATM, CACNB4, TSLIG2, STXBP3, TSSK3, MTND4P32, TAS2R64P, ZNF461, CLCC1, CEP43, AC073052.1, AC159540.14, CTD-2522E6.4, RP11-608O8.2, PRPF3, RP11-178C3.6, SFT2D2, GLRA1, GPATCH2L, KCNRG, RP11-681L4.2, SCYL3
